Disease: Huntington's disease-like 2
Species: Rattus norvegicus
Database: Rat Genome Database disease ontology annotations
Description: A neurodegenerative disease characterized by involuntary movements and abnormalities of voluntary movements, psychiatric symptoms, weight loss, and dementia with onset in the fourth decade and death about 20 years after disease onset, and has material basis in autosomal dominant inheritance of heterozygous expansion of a CAG/CTG repeat in the junctophilin-3 gene (JPH3) on chromosome 16q24.
Identifier: DOID:0090104
Synonyms: HDL2; Huntington Disease-Like 2; JPH3-RELATED CONDITION
Parent terms: is a choreatic disease; is a neurodegenerative disease; is a dementia; is a cognitive disorder; is a Nervous System Heredodegenerative Disorders
Evidence codes: ISO sequence orthology

Genes annotated directly (1):
- Jph3 (junctophilin 3): ISO from CTD; ISO from OMIM; ISO from ClinVar PMID:25741868
